# TESK2 (testis associated actin remodelling kinase 2)

Organism: Homo sapiens
Source: KEA3, PhosD.All library
Content: substrates predicted by PhosD

Predicted substrates (126):
ABCA1, ABCF1, AKT1, AKT2, ATF2, ATM, ATR, AURKA, BRAF, BRCA1, BRD7, BSPRY, CAMKK2, CDK16, CDK2, CDK9, CFL1, CFL2, CFTR, CHUK, COTL1, CREBBP, CSK, CSNK2A1, DHX15,
DSTN, DYRK1A, DYRK1B, EEA1, EEF2K, EGFR, ERBB4, FHL2, GPKOW, GPN1, GRK2, GRK5, GSK3A, GSK3B, GTF2E1, HIPK3, HUNK, IKBKE, ING3, KLF1, LASP1, LATS1, LATS2, LCK, LIMK1,
LIMK2, LRRK2, MAP2K1, MAP3K14, MAP3K3, MAP3K7, MAP3K8, MAPK1, MAPK3, MAPK6, MAPKAPK2, MCM4, MCM7, MDM4, MTOR, NEK9, NRK, NTPCR, NUFIP1, PDPK1, PINX1, PML, PRKACA, PRKACB, PRKACG,
PRKCA, PRKCE, PRKCZ, PRKDC, RAD18, RAD51, RAF1, REV1, RIPK3, RNF141, RNF181, RNF2, ROCK1, RPH3AL, RPS6KA1, RPS6KA2, RUVBL1, RUVBL2, SIK1, SMARCAD1, SMG1, SQSTM1, SRC, STK11, SYK,
TBK1, TES, TESK1, TLK1, TNIK, TNRC6B, TRAF2, TRAF6, TRAIP, TRIM24, TRIM28, TRIM33, TRIM8, TRIP6, TRRAP, UHRF1, USP49, VCP, WNK1, WT1, XIAP, YY1, ZBTB1, ZHX1, ZNF10,
ZNF384
